Gene list: Pemphigoid gestationis
Species: Homo sapiens
Database: Enrichr library Rare Diseases AutoRIF Gene Lists
Set type: genes associated with a disease
Resource: https://amp.pharm.mssm.edu/geneshot/

Genes (53):
- FES (FES proto-oncogene, tyrosine kinase)
- CIC (capicua transcriptional repressor)
- HLA-G (major histocompatibility complex, class I, G)
- C9 (complement C9)
- CCL26 (C-C motif chemokine ligand 26)
- CRP (C-reactive protein)
- GK (glycerol kinase)
- CD68 (CD68 molecule)
- HLA-DRB1 (major histocompatibility complex, class II, DR beta 1)
- PNP (purine nucleoside phosphorylase)
- CTBS (chitobiase)
- DSG1 (desmoglein 1)
- APC (APC regulator of Wnt signaling pathway)
- COL18A1 (collagen type XVIII alpha 1 chain)
- C4A (complement C4A (Chido/Rodgers blood group))
- C2 (complement C2)
- C5 (complement C5)
- DST (dystonin)
- POMC (proopiomelanocortin)
- BCR (BCR activator of RhoGEF and GTPase)
- HP (haptoglobin)
- AVIL (advillin)
- HLA-F (major histocompatibility complex, class I, F)
- MSN (moesin)
- CCL11 (C-C motif chemokine ligand 11)
- C3 (complement C3)
- ITCH (itchy E3 ubiquitin protein ligase)
- AFP (alpha fetoprotein)
- PIP (prolactin induced protein)
- DLX4 (distal-less homeobox 4)
- HGF (hepatocyte growth factor)
- MSC (musculin)
- LPP (LIM domain containing preferred translocation partner in lipoma)
- HLA-A (major histocompatibility complex, class I, A)
- PSD (pleckstrin and Sec7 domain containing)
- POLE (DNA polymerase epsilon, catalytic subunit)
- TTPA (alpha tocopherol transfer protein)
- CD4 (CD4 molecule)
- BAD (BCL2 associated agonist of cell death)
- HLA-B (major histocompatibility complex, class I, B)
- LAT (linker for activation of T cells)
- HBA1 (hemoglobin subunit alpha 1)
- KIT (KIT proto-oncogene, receptor tyrosine kinase)
- GAN (gigaxonin)
- C4B (complement C4B (Chido/Rodgers blood group))
- HLA-E (major histocompatibility complex, class I, E)
- PALM (paralemmin)
- HLA-C (major histocompatibility complex, class I, C)
- CCR3 (C-C motif chemokine receptor 3)
- DSG3 (desmoglein 3)
- CCL24 (C-C motif chemokine ligand 24)
- MBP (myelin basic protein)
- CFP (complement factor properdin)
